Organism: Danio rerio
Source: Gene Ontology annotations
Aspect: biological process
Evidence codes: ISS sequence or structural similarity

Genes annotated directly (1):
- phf2 (PHD finger protein 2): involved in, ISS

GO term: protein demethylation
The removal of a methyl group, from a protein amino acid. A methyl group is derived from methane by the removal of a hydrogen atom.
Identifier: GO:0006482
Synonyms: protein amino acid demethylation
Parent terms: is a protein dealkylation; is a demethylation
